Organism: Homo sapiens
Source: GenCC gene-disease validity submissions

Genes (1):
- HEPHL1 (hephaestin like 1): limited (autosomal recessive, ClinGen) PMID:31125343; limited (unknown, Labcorp Genetics (formerly Invitae)) PMID:31125343 PMID:31293895; limited (autosomal recessive, PanelApp Australia) PMID:31125343 PMID:31293895

Disease: pili torti-developmental delay-neurological abnormalities syndrome
Identifier: MONDO:0009871
